Organism: Mus musculus
Source: Alliance of Genome Resources disease annotations
Evidence codes: IEA electronic annotation

Associated genes (2):
- Daxx (Fas death domain-associated protein): implicated via orthology, IEA based on DAXX (Hsa)
- Nap1l1 (nucleosome assembly protein 1-like 1): marker via orthology, IEA based on NAP1L1 (Hsa)

Disease: appendiceal neoplasm
Tumors or cancer of the APPENDIX.
Identifier: DOID:11240
Synonyms: appendiceal neoplasms; appendix neoplasm; neoplasm of appendix
Parent terms: is a intestinal benign neoplasm; is a Cecal Neoplasms
